Organism: Mus musculus (genes given as human orthologs)
Source: Harmonizome dataset MPO Gene-Phenotype Associations
Set type: phenotype
Association: gene-phenotype associations from phenotyping studies of knockout mice
Measurement: association by various assays depending on phenotype

Genes (22):
NAGK, ATN1, JAM3, CD33, NRCAM, TBKBP1, SLC20A2, MACROD2, CNOT3, MIR184, RNF183, SLC25A4, CABP1, P2RX6, BBS5, ELMO1, DNAJC5G, ADORA2B, CINP, MAP3K1, NCOA5, F10

Gene set: abnormal fasted circulating glucose level
any anomaly in the amount of glucose in the blood at some defined time point after eating compared to controls (Mammalian Phenotype Ontology, MP_0013277)
Link: http://www.informatics.jax.org/searches/Phat.cgi?id=MP:0013277
